Organism: Homo sapiens
Source: Enrichr library Rummagene signatures
Set type: gene sets mined from supplementary tables of open-access papers
Resource: https://rummagene.com/

Labelled up (49):
AAMP AP2S1 ATM ATOX1 BLTP3B BMPR1A CEP43 COPS8 COPZ2 CRISPLD2 DDB1 DHX57 DTYMK FIBP IL7R IRF5 ITK KRIT1 LAP3 MDFIC MED7 MFN1 NDUFB11 NR2C1 NUDT10
NUDT11 P3H3 PLOD2 POLR3K PRDX6 PSMG1 SELL SFRP1 SLC31A1 SNRNP25 SNX19 SRPK2 SULT1A1 SULT1A2 SULT1A3 SULT1A4 TBCD TUBD1 UBE2I UTP3 VCAN WDFY3 ZEB2 ZIC1

Set: PMC9712660-41598 2022 24985 MOESM1 ESM.xlsx-A549 Top 5-45 Common Elements In Esomep DN And Pirfenidone UP
Study: PMC9712660
